# HMX1 (H6 family homeobox 1)

Organism: Homo sapiens
Source: ChEA3, Enrichr query co-occurrence library
Content: the 300 genes that most often appear with the factor in gene lists submitted for enrichment analysis

Co-occurring genes (291):
SLC6A2, FOXC1, LHX2, FOXD3, CACNA1A, UNCX, GBX2, GATA3, HAND1, TFAP2C, LMX1B, NR5A1, INSM1, BARX1, PAX2, IRX1, LPAR1, FOXC2, SOX11, DMRTA2, LHFPL3, EN2, GATA4, TBX1, ONECUT2,
ADRA2C, GATA5, PITX2, FOXQ1, DLX2, CRMP1, HIC1, FOXD1, DLGAP2, CDX2, MSX1, GATA2, SOX9, LHX5, ALX4, PAX5, ONECUT1, POU3F2, TLX3, HOXD9, PAX7, POU4F1, EN1, CUX2, BHLHE40,
FOXB1, FOXF2, TBX2, GSX1, PITX1, LHX1, TFAP2A, FOXA2, FOXE1, POU4F2, DLX3, TINAGL1, FOXG1, POU3F1, MSX2, SIX2, VAX1, PTP4A3, NFATC1, NPPC, BMP7, NPTX2, CBLN1, ZIC1, IRX4,
LGALSL, TBX3, SOX1, GSC, RUNX1, LHX3, GATA6, SHOX2, DLX6, DPP6, NR2F2, PTF1A, MAFB, HAND2, PAX1, HOXD11, IRX2, TBXT, WNT7B, GFI1, MNX1, JPH3, PLPPR3, POU3F3, FOXA1,
HOXC13, TWIST1, SIX6, PCDH8, ZIC2, SALL3, CDH4, EBF3, AJAP1, PXDN, NR2E1, ISL1, EFNA2, BARHL2, EGR2, MEIS1, TMEM132E, RBFOX1, TBX15, PAX9, NRN1, CYP26A1, DLX1, ANK1, PRKRA,
CHD6, PAX6, MECOM, LEF1, TBX5, AURKB, PAX3, GAD1, EVX1, VGF, ALX1, OTX2, EMX1, EGR4, NR2F1, LBX1, KLF4, RUNX3, VAX2, FEV, SOX2, HES5, EOMES, TWIST2, CDKN2A,
ISL2, FEZF2, EBF1, FOS, KIF26A, OLIG2, LHX8, IRX3, TLX1, HOXD13, ECEL1, PDHX, NTRK2, ADGRB1, PRRX1, HOXA5, MEIS2, HOXD10, CRLF1, EPHB1, LOXL2, SOX3, HOXB13, OSER1, ATF3,
NR4A2, IRX5, EYA2, GABRB3, KLRG1, HHAT, SOX17, WT1, PRDM13, ZIC3, VSX2, EBF2, CELSR1, COL2A1, DLEC1, FLT1, RFX4, TBX4, OTX1, GRID1, SMOC2, DMRT3, ESRRG, FGFR3, GABRA5,
SOX14, HS3ST2, ACTA1, SP8, BHLHE22, PHOX2B, LMX1A, VSTM2L, NXPH1, FGF3, ELAVL3, ONECUT3, HMX3, NFIX, SKOR1, DRGX, HOXC10, NCOA3, ELAVL2, PRDM16, FLI1, SCRT1, CYP1B1, SIX3, LHX9,
BHLHE23, NEUROG2, GALNTL6, PPARG, CEBPA, DLX4, IRF4, EGR1, POU4F3, OLFM1, ELFN1, BARX2, ALDH1A2, NTN1, RELN, DLX5, COL18A1, C1QL1, BCL11B, DLK1, KCNMA1, EGR3, FOXF1, KAZALD1, PCDH10,
CYP26B1, TLX2, DPYSL4, FOXL1, IGFBP3, INHBB, PKNOX2, HMX2, HOXB3, RORA, ID4, CELF4, PROX1, CDH22, FZD9, CHST8, TMEM132D, CACNA2D3, SOX8, DMRT2, TFAP2B, GRB10, HOXB6, DIO3, EMX2,
NR5A2, PPP2R2C, GSX2, BMP2, TMEM132C, S100G, SPOCK1, GDNF, CACNA1H, FOXD2, CXCL10, IGF2, HOXB7, TAFA5, OSR2, EPHA3
